focal adhesion
Homo sapiens, Harmonizome dataset COMPARTMENTS Text-mining Protein Localization Evidence Scores

Small region on the surface of a cell that anchors the cell to the extracellular matrix and that forms a point of termination of actin filaments. (Gene Ontology, GO_0005925)

Set type: cellular component
Association: protein-cellular component associations from automated text-mining of biomedical literature
Measurement: association by text-mining

Genes (584):
PXN, VCL, SRC, FN1, PTK2, AKT1, PTK2B, ZYX, ILK, BCAR1, RAC1, RAC3, CRK, TNS1, SEBOX, ITGB1, CDC42, PTPN11, SDC4, VASP, PTPN12, FERMT1, CSK, GRB2, ITGB6,
MMP2, ITGB7, ITGB8, FYN, FERMT2, GIT1, ITGB4, ITGB3, TLN1, GRB7, MMP9, CDH1, PARVA, DLC1, PTPRD, CTTN, ARHGAP35, EGFR, NEDD9, PTEN, ITGB2, DNM2, TRIP6, JUN, TNS2,
GRP, ITGA5, PTPN3, TNS4, ARHGEF7, BCAR3, MAPK3, PAK1, MSN, PLAU, PARVB, RB1CC1, EZR, GIT2, LPP, ITGAV, SPP1, LHX3, CD44, DOCK1, THBS1, TGFB1, PKN1, CAV1, RDX,
CRKL, EPHA2, MET, TNC, LPXN, ROCK1, LASP1, VEGFA, KDR, ARHGAP1, MYLK, STARD13, CCND1, STAT3, SAR1A, FERMT3, ZHX2, LIMS2, IGF1, LIMS3, RHOB, RAPGEF1, RAP2B, CASP3, ARF3,
ARHGAP18, RAB1B, LYN, CBL, ERBB2, PTPN1, MTOR, FGF2, PALLD, CIB1, CXCL12, MAPK8, ASAP1, TP53, CDH2, RASA1, CDH5, IGF1R, ZFYVE21, HGF, ACTN4, MAPK14, NCK2, FLNA, LAMB2,
GRPR, PSMC6, MAPK1, PFN1, EFNA1, PARVG, TNS3, ROCK1P1, RACK1, MAPK11, SYK, FLT4, MBTPS1, PTS, PLEK, SORBS1, JAK2, RAC2, VCAM1, ITGA3, IRS1, ICAM1, ITGA2, IBSP, CDKN2A,
KLF8, HRAS, TGM2, ITGA4, ZNF384, PFN2, ITGA6, ITGA2B, APBB1IP, VAV2, FOS, ARHGEF28, PFN4, FLT1, ITGB1BP1, SDC1, GSN, LIMS1, CCN2, PLG, CD151, RSU1, INPPL1, ARHGDIA, ARHGEF6,
ROCK2, MMP14, BGLAP, TM4SF5, GRB14, RPS6KB1, CALR, CDKN1A, TNF, SMAD2, SLC25A16, EDN1, INS, SORBS2, CD9, CDK20, MGAT5, NPHP1, CAST, EFS, TLN2, SHB, CALD1, ESR1, NEBL,
CTNND1, TYRO3, NRP1, TPM1, WASL, LIMK1, TJP1, VAV1, FSCN1, ARHGAP31, SDC2, PKD1, GSTA1, F2R, TES, PPFIA1, CCN1, ALPG, RUNX2, GSTA3, ALPL, ALPP, MYOC, GSTA2, GSTA4,
FOCAD, KNG1, PLCG1, FHL2, EPHB4, ALB, RHOJ, MMP13, TIMP2, YES1, MARCKS, EGFL6, FGF1, LIM2, INSR, CAPN2, MMP1, LCK, RRAS, ABCF2, B3GNT6, MARK2, AJUBA, ZER1, BMX,
RTCB, SMAD3, SRF, ERBB3, GRB10, ABL1, EPHB2, EPHA1, HECTD1, MMP7, PI3, ACTA1, NET1, CXCR4, SPARC, PTPRH, ACTB, MAP4K5, EPB41, SDCBP, RND3, CCKBR, FHL1, GP6, ITGB5,
MYLK3, TTC9, PARP1, NTN1, CFL1, NPS, TIMP1, MIR197, ASAP2, ARAP2, PRKD3, ACTN1, CCN3, RET, ANKRD28, TGFB1I1, GSK3B, DIXDC1, LOX, MMP3, EGFL7, STK4, NEO1, LIMD1, PRP4K,
MYOCD, HSP90AA1, CD82, NRAS, MYL2, TMSB4X, SIRPA, CCR1, TLK1, GAST, PLCG2, S100A4, ATG13, FBN1, COL18A1, ITGA1, ITGA8, RECK, ESAM, NOS3, ACTG1, WNT5A, SLC12A4, ISL1, TESK1,
PDCD10, PTGS2, LRPAP1, NF2, EVL, PHACTR4, PACSIN2, RABL3, FGR, NELL1, RTKN, DMD, BMP2, RAVER1, PEPD, STK25, RHOA, DAP, EPS8, ULK1, CASP8, PDGFB, COL1A1, CTNNB1, MAPK7,
THY1, MAP2K1, RAPH1, HCK, ANK1, FMN1, SRCIN1, SEMA3A, ANGPT2, ANXA5, ITGB1BP2, RHOBTB2, DDR1, NRP2, ARHGEF2, COL13A1, KCNG2, CD47, LGI3, ADAM12, MIR95, KRAS, ARF6, NOX1, FLNB,
TYK2, WAS, SCARA5, XIAP, TNK2, ARHGAP10, IL1B, SOS1, AXL, SERPINE1, CCR5, MCF2, TIAM1, RAP1A, DAG1, TRPM7, SYNM, CDK2, FGFR2, BSG, MERTK, OCLN, BST1, LGALS3, SEMA3E,
IL32, NGF, LOXL2, CSPG4, CXCL8, PIK3CG, AR, CDCP1, LMO7, EPHA3, MYOM1, ENPP2, MAPK9, IQGAP1, PTGER2, PPP1R12A, UTRN, MARK3, EFNB2, PPP2CA, LPAR2, IRS2, DAB2, MYL12A, STARD8,
MIR15B, MACF1, RPSA, LAMA5, MYCN, FBLIM1, PGR, PPP1CA, TMIGD2, CPNE3, MDM2, PAK2, DCN, ANKRD13A, RHOU, CDK5, HNRNPU, HRG, DYRK1A, ARHGAP30, CDK4, CALM3, CALM1, CALM2, TENM4,
GJA1, SLK, EPHA5, FLNC, GRAP2, ARAP3, PF4, ARHGEF12, BAX, EDNRB, EPHA4, VWF, CRIP2, KLHL11, RHOD, RALA, MAP2K7, PGM5, SEMA3B, CCNB1, LAYN, SFTPA2, GPR52, AMER2, FSCN3,
BCL2L1, HBEGF, CTHRC1, BHLHE22, PKD1P6, PDGFRB, MIR223, PTPA, PLK4, COL3A1, EFNB3, ARF5, NFKBIA, BIRC5, POSTN, ARHGAP11A, NCKIPSD, PPP6C, PPP3CC, NOX4, FSCN2, ITGAM, JUP, PPP5C, NHSL2,
NHSL1, NUDT16L1, DCC, PPP2CB, EPHA7, PTPN14, PLAT, CHCHD2, EIF4EBP1, PLXNC1, CASP6, TIAM2, EIF4E, SELE, TESK2, ANXA2, THSD7A, DMTF1, LCP2, FBLN2, RIPK1, FBLN7, CCN4, NEB, PPP3CB,
SLC16A11, CAPNS1, PLEKHH2, PPEF1, CD34, PNMA6A, RALGAPA1, HAS2, CDKN1B, FGFR3, TRIM15, ZDHHC1, ETS1, CCL4, EPHB1, AMER3, ATG101, PPP3CA, RB1, ITGA7, ARFGEF2, CSRP2, ARF1, INPP5D, PIK3R3,
PPP1CB, SVIL, B4GALNT3, LAMA3, PNPLA5, LDB2, PIK3CA, AKT2, F11R, PAG1, KCNH1, PVR, SPDEF, ALOX5AP, PPFIA2, FRK, CAV2, PPP1CC, SFRP4, FGF7, ERBB4, PODXL, JAK1, COL5A2, SH2D3C,
PNCK, TSC2, CXCR1, PLXND1, LPAR6, ADAM15, PTPRU, SPTLC1, IL6
